Organism: Homo sapiens
Source: Harmonizome dataset GO Biological Process Annotations 2025
Set type: biological process
Association: gene-biological process associations from curated gene annotations
Measurement: association by literature curation

Genes (19):
ADCY6, ARRB2, DRD1, DRD2, DRD3, DRD4, DRD5, FLNA, GNA11, GNA14, GNAL, GNAO1, GNAS, GNB1, GNB5, GNG2, GSK3A, GSK3B, RGS9BP

Gene list: G protein-coupled dopamine receptor signaling pathway
Link: http://amigo.geneontology.org/amigo/term/GO:0007212
